# ZNF436

Organism: Homo sapiens
Source: miEAA, miRTarBase mature

microRNAs (29):
hsa-miR-6752-5p, hsa-miR-4533, hsa-miR-4476, hsa-miR-4524a-5p, hsa-miR-6077, hsa-miR-6165, hsa-miR-6842-5p, hsa-miR-374b-3p, hsa-miR-219a-1-3p, hsa-miR-9500, hsa-miR-651-3p, hsa-miR-5196-5p, hsa-miR-582-5p, hsa-miR-320a-3p, hsa-miR-302a-5p, hsa-miR-5584-5p, hsa-miR-6510-5p, hsa-miR-4773, hsa-miR-4690-5p, hsa-miR-5191, hsa-miR-6124, hsa-miR-4524b-5p, hsa-miR-7110-5p, hsa-miR-6732-5p, hsa-miR-4747-5p,
hsa-miR-6876-5p, hsa-miR-7-5p, hsa-miR-1252-5p, hsa-miR-769-3p
